Organism: Homo sapiens
Source: Harmonizome dataset DISEASES Text-mining Gene-Disease Association Evidence Scores
Set type: disease
Association: gene-disease associations from automated text-mining of biomedical literature
Measurement: association by text-mining

Genes (14):
- ZNF436 (zinc finger protein 436)
- XCL1 (X-C motif chemokine ligand 1)
- GATM (glycine amidinotransferase)
- B2M (beta-2-microglobulin)
- REN (renin)
- SLC35A2 (solute carrier family 35 member A2)
- LYZ (lysozyme)
- CP (ceruloplasmin)
- ALPG (alkaline phosphatase, germ cell)
- ALPP (alkaline phosphatase, placental)
- ALPL (alkaline phosphatase, biomineralization associated)
- EDN1 (endothelin 1)
- GGT1 (gamma-glutamyltransferase 1)
- BCHE (butyrylcholinesterase)

Gene set: renal tuberculosis
An urogenital tuberculosis that results_in formation of granulomas located_in kidney. (Human Disease Ontology, DOID_9733)
